# Glucocorticoid Metabolic Process (GO:0008211)

Organism: Homo sapiens
Source: Enrichr library GO Biological Process 2026
Set type: genes annotated to a Gene Ontology biological process
Resource: http://www.geneontology.org/

Genes (10):
- CBR1 (carbonyl reductase 1)
- CYP11A1 (cytochrome P450 family 11 subfamily A member 1)
- CYP11B1 (cytochrome P450 family 11 subfamily B member 1)
- CYP11B2 (cytochrome P450 family 11 subfamily B member 2)
- CYP17A1 (cytochrome P450 family 17 subfamily A member 1)
- CYP21A2 (cytochrome P450 family 21 subfamily A member 2)
- HSD11B2 (hydroxysteroid 11-beta dehydrogenase 2)
- SERPINA6 (serpin family A member 6)
- STAR (steroidogenic acute regulatory protein)
- YWHAH (tyrosine 3-monooxygenase/tryptophan 5-monooxygenase activation protein eta)
